# GMP synthase (glutamine-hydrolyzing) activity

Organism: Pseudomonas aeruginosa PAO1
Source: Gene Ontology annotations
Aspect: molecular function
Evidence codes: IEA electronic annotation

Catalysis of the reaction: ATP + XMP + L-glutamine + H2O = AMP + diphosphate + GMP + L-glutamate + 2H+.

Genes annotated directly (1):
- guaA (GMP synthase): enables, IEA

Identifier: GO:0003922
Parent terms: is a carbon-nitrogen ligase activity, with glutamine as amido-N-donor
Child terms with annotated genes: GMP synthase activity (1)
